Organism: Homo sapiens
Source: miEAA, miRPathDB GO Biological process mature

microRNAs (1):
- hsa-miR-656-3p

microRNA set: positive regulation of lipoprotein metabolic process
